NUAK2 (NUAK family kinase 2)
Homo sapiens, KEA3, ARCHS4.coexp library

Content: genes co-expressed with the kinase across public RNA-seq samples

Co-expressed genes (300):
ABCA7, ABTB1, ACAP1, ADAM8, ADGRE1, ADGRE2, ADGRE3, ADGRE5, ADGRG3, AKNA, ALOX5, ALPL, ANKRD13D, AP5B1, APBB1IP, APOBEC3A, APOBR, AQP9, ARAP1, ARAP3, ARHGAP25, ARHGAP27, ARHGAP30, ARHGAP4, ARHGAP45,
ARHGAP9, ARHGEF1, ARRB2, ATG16L2, B3GNT8, BCL3, BST1, BTN3A1, BTNL8, C5AR1, CCDC88B, CCNJL, CCR3, CD1D, CD300LB, CD37, CDC42SE1, CEACAM3, CFP, CHST15, CLEC4E, CLEC7A, CNN2, CORO1A, CORO7,
COTL1, CPPED1, CR1, CSF2RB, CSF2RBP1, CSF3R, CSK, CTSS, CXCR1, CXCR2, CYBA, CYP4F3, CYTH1, CYTH4, DEDD2, DENND1C, DENND3, DHX34, DOK3, DPEP2, DYSF, EFHD2, EVI2B, FAM157A, FAM78A,
FCGR3A, FCGR3B, FCHO1, FCMR, FCN1, FFAR2, FGD3, FGR, FKBP8, FLOT2, FMNL1, FOLR3, FPR1, FPR2, FRAT1, FRAT2, FUT7, GCA, GIMAP1-GIMAP5, GLIPR2, GLT1D1, GMIP, GNAI2, GPBAR1, GPSM3,
GRK2, GRK6, GYPC, H3-3A, HBA2, HCG27, HCK, HCLS1, HK3, HLA-A, HLA-B, HLA-C, HLA-E, HRH2, HSH2D, HVCN1, ICAM3, IFITM2, IGSF6, IL16, IL17RA, IL4R, IL6R, IMPDH1, INKA2,
IRF1, IRF9, ITGAX, ITGB2, ITM2B, JAML, KCNE3, KLF2, LAPTM5, LFNG, LILRA1, LILRA2, LILRA3, LILRA5, LILRA6, LILRB2, LILRB3, LIMD2, LIMK2, LITAF, LPAR2, LRCH4, LRP10, LRRC25, LRRK2,
LSP1, LST1, LYN, MAP3K3, MBOAT7, MCL1, MED25, MEFV, MEGF9, MGAM, MIDN, MMP25, MNDA, MOB3A, MSRB1, MX2, MXD1, MYD88, MYO1F, NADK, NATD1, NBEAL2, NCF1, NCF1B, NCF1C,
NCF2, NCF4, NFAM1, NHSL2, NIBAN1, NLRC4, NLRP1, NLRP12, NLRP6, NOD2, NTNG2, OR52K3P, OSCAR, OXER1, P2RY13, PACS1, PADI4, PARVG, PBX2, PHC2, PHOSPHO1, PIK3CD, PILRA, PLBD1, PLCB2,
PLEKHG3, PLXNC1, PPP1R18, PRAM1, PREX1, PRKCD, PRKD2, PROK2, PRSS33, PSD4, PSTPIP1, PTAFR, PTPN6, PXN, R3HDM4, RAB24, RAB43, RAC2, RARA, RASGRP2, RASGRP4, RASSF2, RASSF5, RGS14, RGS19,
RHOG, RIN3, RIPOR2, RNF149, RNF166, RNF44, RPS6KA1, RXRA, S100A9, S1PR4, SAP25, SBNO2, SECTM1, SELL, SELPLG, SEMA4D, SH3BP1, SH3BP2, SHISA5, SHKBP1, SIGLEC10, SIGLEC14, SIGLEC5, SIPA1, SIRPB1,
SIRPB2, SLC12A9, SLC25A37, SLC25A39, SLC43A2, SLC44A2, SLC45A4, SLC6A6, SMAP2, SPI1, SSH2, STAT5B, STAT6, STK10, STK40, STXBP2, SYTL1, TAGAP, TBC1D10C, TCIRG1, TEPSIN, TFEB, TGFB1, THEMIS2, TLE3,
TLR1, TLR6, TLR8, TLR9, TMEM154, TNFRSF10C, TNFRSF1A, TNFRSF1B, TRANK1, TREML2, TXNIP, TYMP, UNC13D, VASP, VNN2, WAS, WIPF1, XKR8, XPO6, YPEL3, ZBP1, ZBTB7B, ZDHHC18, ZNF467, ZYX
